# kinetochore organization

Organism: Homo sapiens
Source: Harmonizome dataset GO Biological Process Annotations 2025
Set type: biological process
Association: gene-biological process associations from curated gene annotations
Measurement: association by literature curation

A process that is carried out at the cellular level which results in the assembly, arrangement of constituent parts, or disassembly of the kinetochore, a multisubunit complex that is located at the centromeric region of DNA and provides an attachment point for the spindle microtubules. (Gene Ontology, GO_0051383)

Genes (12):
- CENPA (centromere protein A)
- CENPC (centromere protein C)
- CENPE (centromere protein E)
- CENPF (centromere protein F)
- CENPH (centromere protein H)
- CENPT (centromere protein T)
- CENPW (centromere protein W)
- DLGAP5 (DLG associated protein 5)
- MIS12 (MIS12 kinetochore complex component)
- NUF2 (NUF2 component of NDC80 kinetochore complex)
- POGZ (pogo transposable element derived with ZNF domain)
- SUGT1 (SGT1 assembly cochaperone of MIS12 kinetochore complex)

Link: http://amigo.geneontology.org/amigo/term/GO:0051383
